Kinase: PBK (PDZ binding kinase)
Organism: Homo sapiens
Source: KEA3, mentha library
Content: binding partners from mentha

Interacting proteins (39):
GPRASP1, SNRNP27, TP53, FGB, PBK, LGALS9B, MSL1, CSNK2A2, DOK4, DLG1, ZNF414, H2AX, ARAF, STRN3, LRRC47, CDK1, CHFR, TGIF2LY, LNX1, MBP, TAFA3, ZNF526, PTEN, ZBTB26, TRIM37,
ARRDC1, CEP126, RAF1, LGALS9, SRC, ZFP64, RHOBTB3, TERT, MCRS1, TRMT2A, NXF1, GPS2, VOPP1, USP5
